N(1)-acetylpolyamine oxidase activity
Mus musculus, Gene Ontology annotations

Catalysis of the reaction: N(1)-acetylspermine + O2 + H2O = 3-acetamidopropanal + spermidine + H2O2. Also converts N(1)-acetylspermidine to putrescine, and N(1),N(12)-diacetylspermine to N(1)-acetylspermidine.

Identifier: GO:0052903
Parent terms: is a polyamine oxidase activity
Aspect: molecular function
Evidence codes: EXP inferred from experiment; IEA electronic annotation; ISO sequence orthology

Genes annotated directly (1):
- Paox (polyamine oxidase (exo-N4-amino)): enables, EXP PMID:12660232; EXP PMID:28029774; IEA; ISO
